potassium ion homeostasis (GO:0055075)
Homo sapiens, miEAA, GO Annotations indirect mature

microRNAs (266):
hsa-let-7a-5p hsa-let-7b-5p hsa-let-7c-5p hsa-let-7d-5p hsa-let-7e-5p hsa-let-7f-5p hsa-let-7g-5p hsa-let-7i-5p hsa-miR-106a-5p hsa-miR-106b-5p hsa-miR-1203 hsa-miR-1205 hsa-miR-1227-3p hsa-miR-1237-5p hsa-miR-1253 hsa-miR-126-5p hsa-miR-1275 hsa-miR-1286 hsa-miR-1288-3p hsa-miR-1291 hsa-miR-130a-3p hsa-miR-130b-3p hsa-miR-133a-3p hsa-miR-133b hsa-miR-136-5p
hsa-miR-146b-3p hsa-miR-148a-3p hsa-miR-148b-3p hsa-miR-152-3p hsa-miR-155-5p hsa-miR-1587 hsa-miR-16-5p hsa-miR-17-5p hsa-miR-186-3p hsa-miR-190a-3p hsa-miR-19a-3p hsa-miR-19b-3p hsa-miR-202-3p hsa-miR-203a-3p hsa-miR-20a-5p hsa-miR-20b-5p hsa-miR-223-3p hsa-miR-224-5p hsa-miR-2277-3p hsa-miR-2355-3p hsa-miR-24-3p hsa-miR-2467-3p hsa-miR-25-3p hsa-miR-26b-5p hsa-miR-28-5p
hsa-miR-296-5p hsa-miR-29b-1-5p hsa-miR-301a-3p hsa-miR-301b-3p hsa-miR-302a-3p hsa-miR-302b-3p hsa-miR-302c-3p hsa-miR-302d-3p hsa-miR-302e hsa-miR-30a-5p hsa-miR-3127-3p hsa-miR-3133 hsa-miR-3139 hsa-miR-3147 hsa-miR-3178 hsa-miR-3180-5p hsa-miR-3194-5p hsa-miR-32-5p hsa-miR-328-3p hsa-miR-328-5p hsa-miR-329-3p hsa-miR-335-5p hsa-miR-339-5p hsa-miR-33b-3p hsa-miR-34a-5p
hsa-miR-3614-5p hsa-miR-362-3p hsa-miR-3620-5p hsa-miR-363-3p hsa-miR-3652 hsa-miR-3666 hsa-miR-367-3p hsa-miR-372-3p hsa-miR-373-3p hsa-miR-377-5p hsa-miR-3941 hsa-miR-425-3p hsa-miR-4252 hsa-miR-4257 hsa-miR-4263 hsa-miR-4265 hsa-miR-4267 hsa-miR-4276 hsa-miR-4281 hsa-miR-4285 hsa-miR-4287 hsa-miR-4295 hsa-miR-4296 hsa-miR-4312 hsa-miR-4313
hsa-miR-4322 hsa-miR-4325 hsa-miR-4329 hsa-miR-433-5p hsa-miR-4418 hsa-miR-4425 hsa-miR-4426 hsa-miR-4430 hsa-miR-4433a-5p hsa-miR-4433b-5p hsa-miR-4434 hsa-miR-4438 hsa-miR-4446-3p hsa-miR-4458 hsa-miR-4469 hsa-miR-4479 hsa-miR-4488 hsa-miR-4492 hsa-miR-4498 hsa-miR-4500 hsa-miR-4505 hsa-miR-4509 hsa-miR-4511 hsa-miR-4516 hsa-miR-4524a-3p
hsa-miR-4525 hsa-miR-454-3p hsa-miR-455-3p hsa-miR-4646-3p hsa-miR-4647 hsa-miR-4656 hsa-miR-4662b hsa-miR-4665-5p hsa-miR-4666b hsa-miR-4667-3p hsa-miR-4675 hsa-miR-4680-5p hsa-miR-4685-3p hsa-miR-4691-5p hsa-miR-4697-3p hsa-miR-4697-5p hsa-miR-4719 hsa-miR-4722-5p hsa-miR-4723-5p hsa-miR-4726-3p hsa-miR-4731-5p hsa-miR-4741 hsa-miR-4744 hsa-miR-4747-3p hsa-miR-4768-3p
hsa-miR-4780 hsa-miR-4789-5p hsa-miR-4795-3p hsa-miR-4795-5p hsa-miR-4799-5p hsa-miR-488-3p hsa-miR-5001-5p hsa-miR-5010-5p hsa-miR-5011-3p hsa-miR-5011-5p hsa-miR-5089-5p hsa-miR-509-3-5p hsa-miR-509-5p hsa-miR-512-3p hsa-miR-515-3p hsa-miR-515-5p hsa-miR-518a-5p hsa-miR-5193 hsa-miR-519a-3p hsa-miR-519b-3p hsa-miR-519c-3p hsa-miR-519d-3p hsa-miR-519e-3p hsa-miR-519e-5p hsa-miR-520a-3p
hsa-miR-520a-5p hsa-miR-520b-3p hsa-miR-520c-3p hsa-miR-520d-3p hsa-miR-520e-3p hsa-miR-520f-3p hsa-miR-520g-3p hsa-miR-520h hsa-miR-525-5p hsa-miR-526b-3p hsa-miR-527 hsa-miR-542-3p hsa-miR-548az-5p hsa-miR-548n hsa-miR-548t-5p hsa-miR-550b-2-5p hsa-miR-5580-3p hsa-miR-5586-5p hsa-miR-5589-5p hsa-miR-5680 hsa-miR-5689 hsa-miR-5698 hsa-miR-5702 hsa-miR-5703 hsa-miR-576-5p
hsa-miR-5787 hsa-miR-603 hsa-miR-605-5p hsa-miR-6075 hsa-miR-6085 hsa-miR-6086 hsa-miR-6124 hsa-miR-619-5p hsa-miR-623 hsa-miR-625-5p hsa-miR-629-3p hsa-miR-637 hsa-miR-6499-3p hsa-miR-6500-3p hsa-miR-6504-3p hsa-miR-6506-5p hsa-miR-651-3p hsa-miR-6512-3p hsa-miR-6516-5p hsa-miR-652-3p hsa-miR-6720-5p hsa-miR-6724-5p hsa-miR-6734-3p hsa-miR-6749-3p hsa-miR-6756-3p
hsa-miR-676-3p hsa-miR-6773-5p hsa-miR-6775-3p hsa-miR-6780b-3p hsa-miR-6792-3p hsa-miR-6807-5p hsa-miR-6814-5p hsa-miR-6825-5p hsa-miR-6828-5p hsa-miR-6829-5p hsa-miR-6830-5p hsa-miR-6840-3p hsa-miR-6841-3p hsa-miR-6842-3p hsa-miR-6849-3p hsa-miR-6851-3p hsa-miR-6867-3p hsa-miR-6870-5p hsa-miR-6885-5p hsa-miR-6887-3p hsa-miR-6890-3p hsa-miR-7-5p hsa-miR-708-5p hsa-miR-7106-5p hsa-miR-7111-5p
hsa-miR-7113-3p hsa-miR-7151-3p hsa-miR-762 hsa-miR-765 hsa-miR-766-3p hsa-miR-7703 hsa-miR-7976 hsa-miR-8485 hsa-miR-873-5p hsa-miR-888-5p hsa-miR-92a-3p hsa-miR-92b-3p hsa-miR-93-5p hsa-miR-935 hsa-miR-937-5p hsa-miR-98-5p
